Set: FAD
Species: Homo sapiens
Database: Harmonizome dataset MW Enzyme Metabolite Associations
Description: A flavin adenine dinucleotide that has formula C27H33N9O15P2. (Chemical Entities of Biological Interest Ontology, CHEBI_16238)
Link: https://www.kegg.jp/entry/C00016
Set type: metabolite
Association: protein-metabolite associations from low-throughput or high-throughput metabolomics studies
Measurement: association by data aggregation

Genes (14):
- L2HGDH (L-2-hydroxyglutarate dehydrogenase)
- ACADSB (acyl-CoA dehydrogenase short/branched chain)
- ACADS (acyl-CoA dehydrogenase short chain)
- ACADL (acyl-CoA dehydrogenase long chain)
- ACOX3 (acyl-CoA oxidase 3, pristanoyl)
- IVD (isovaleryl-CoA dehydrogenase)
- ACADM (acyl-CoA dehydrogenase medium chain)
- ENPP1 (ectonucleotide pyrophosphatase/phosphodiesterase 1)
- BLVRB (biliverdin reductase B)
- GPD2 (glycerol-3-phosphate dehydrogenase 2)
- ACADVL (acyl-CoA dehydrogenase very long chain)
- GCDH (glutaryl-CoA dehydrogenase)
- PRODH (proline dehydrogenase 1)
- FLAD1 (flavin adenine dinucleotide synthetase 1)
